Mahvash disease
Homo sapiens, Rat Genome Database disease ontology annotations

An endocrine pancreas disease characterized by pancreatic alpha cell hyperplasia, pancreatic neuroendocrine tumors and increased serum glucagon levels that has material basis in homozygous or compound heterozygous inactivating mutation of the GCGR gene on chromosome 17q25.3.

Identifier: DOID:0112306
Synonyms: alpha-cell hyperplasia with glucagonemia; GCGR-RELATED CONDITION; GCGR-related hyperglucagonemia; MVAH; nesidioblastosis, alpha cell hyperplasia, microglucagonoma, and nonfunctioning islet cell tumor
Parent terms: is a autosomal recessive disease; is a endocrine pancreas disease
Evidence codes: IAGP association of genotype and phenotype; ISS sequence or structural similarity

Genes annotated directly (1):
- GCGR (glucagon receptor): IAGP from ClinVar; IAGP from OMIM; IAGP from ClinVar PMID:25741868; 2 more
